Set: MP:0005241 abnormal retinal ganglion layer morphology
Species: Mus musculus
Database: Enrichr library MGI Mammalian Phenotype 2017
Set type: genes associated with a phenotype

Genes (24):
- Nr2e1 (nuclear receptor subfamily 2, group E, member 1)
- Scrib (scribbled planar cell polarity)
- Barhl2 (BarH like homeobox 2)
- Adrb2 (adrenergic receptor, beta 2)
- Tenm2 (teneurin transmembrane protein 2)
- Six6 (sine oculis-related homeobox 6)
- Dscam (DS cell adhesion molecule)
- Hs6st1 (heparan sulfate 6-O-sulfotransferase 1)
- INS
- Tyr (tyrosinase)
- Atoh7 (atonal bHLH transcription factor 7)
- Neurod1 (neurogenic differentiation 1)
- Slc1a3 (solute carrier family 1 (glial high affinity glutamate transporter), member 3)
- Rorb (RAR-related orphan receptor beta)
- Cln3 (CLN3 lysosomal/endosomal transmembrane protein, battenin)
- Aspa (aspartoacylase)
- Rpl24 (ribosomal protein L24)
- Sod1 (superoxide dismutase 1, soluble)
- Pax6 (paired box 6)
- Gas1 (growth arrest specific 1)
- Alcam (activated leukocyte cell adhesion molecule)
- Dscaml1 (DS cell adhesion molecule like 1)
- Large1 (LARGE xylosyl- and glucuronyltransferase 1)
- Gjd2 (gap junction protein, delta 2)
